Organism: Danio rerio
Source: Alliance of Genome Resources disease annotations
Evidence codes: IEA electronic annotation; TAS traceable author statement

Associated genes (19):
- aars2 (alanyl-tRNA synthetase 2, mitochondrial (putative)): implicated via orthology, IEA based on ALA1 (Sce)
- atcaya (ATCAY kinesin light chain interacting caytaxin a): implicated via orthology, IEA based on ATCAY (Hsa)
- atcayb (ATCAY kinesin light chain interacting caytaxin b): implicated via orthology, IEA based on ATCAY (Hsa)
- cacna1aa (calcium voltage-gated channel subunit alpha1 Aa): implicated via orthology, IEA based on Cacna1a (Mmu)
- cacna1ab (calcium voltage-gated channel subunit alpha1 Ab): implicated via orthology, IEA based on Cacna1a (Mmu)
- caprin1a (cell cycle associated protein 1a): implicated via orthology, IEA based on CAPRIN1 (Hsa)
- caprin1b (cell cycle associated protein 1b): implicated via orthology, IEA based on CAPRIN1 (Hsa)
- frmd4a (FERM domain containing 4A): implicated via orthology, IEA based on FRMD4A (Hsa)
- gemin5 (gem nuclear organelle associated protein 5): implicated, TAS (it342) PMID:34569062; TAS (it343) PMID:34569062
- l2hgdh (L-2-hydroxyglutarate dehydrogenase): implicated via orthology, IEA based on L2HGDH (Hsa)
- pnpla6 (patatin-like phospholipase domain containing 6): implicated via orthology, IEA based on sws (Dme)
- pnpla7b (patatin-like phospholipase domain containing 7b): implicated via orthology, IEA based on sws (Dme)
- polg (polymerase (DNA directed), gamma): implicated via orthology, IEA based on POLG (Hsa)
- rpgrip1l (RPGRIP1 like): implicated via orthology, IEA based on RPGRIP1L (Hsa)
- samd9l (sterile alpha motif domain containing 9 like): implicated via orthology, IEA based on SAMD9L (Hsa)
- syne1a (spectrin repeat containing, nuclear envelope 1a): implicated via orthology, IEA based on SYNE1 (Hsa)
- syne1b (spectrin repeat containing, nuclear envelope 1b): implicated via orthology, IEA based on SYNE1 (Hsa)
- vps13a (vacuolar protein sorting 13 homolog A): implicated via orthology, IEA based on VPS13 (Sce)
- vps13c (vacuolar protein sorting 13 homolog C): implicated via orthology, IEA based on VPS13 (Sce)

Further genes annotated to more specific terms (178):
itpr3, becn1, agtr1b, top1mt, mre11a, atr, il6, slc9a1b, tubb4bl, kars1, mt-nd1, vps11, pum1, ccdc88c, ano10a, rerea, atp8a2, snx14, kcnc3b, ttbk2b, atxn1a, snx25, zfhx3a, eef2b, tp63,
cacna1ba, syt14b, tdp1, grm1a, coq8ab, ifng1, slc1a6, cacna1g, tbp, slc1a3a, uba5, dab1b, nop56, atxn10, ano10b, kcnc3a, tubb5, eef2a.2, slc9a1a, rnf216, ppp2r2d, brf1b, rfc1, vps13d, dab1a,
polr3b, nptx1l, hspa8, dnmt1, s100b, rubcn, camta1a, pld3, cacnb4a, pcna, itpr1b, thg1l, bik, tbpl2, msto1, atxn2l, zmp:0000000926, setx, ppp2r2bb, atxn7l1, tardbpb, sacs, kcnd3, itpr2, syt14a,
fxn, cacnb4b, rab3aa, cacna1eb, pmpca, pdyn, cacna1bb, cwf19l1, slc1a7a, fgf14, prdx3, ifng1r, wdr81, ppp2r2ba, thap11, tpp1, ppp2r2cb, zfhx4, tubb4bb, tmem240a, twnk, tdp2b, gfpt1, trpc3, vps41,
pitrm1, coq8b, hspa1b, baxb, wwox, slc18a2, tgm8, tp53, baxa, elovl4b, atg5, gdap2, stub1, ift140, slc1a8b, tubb2b, aptx, brf1a, snx13, atg7, ppp2r2ca, ufm1, hdac4, eef2a.1, coa7,
ttbk2a, sptbn2, ankfy1, ttpa, slc1a4, itm2bb, atxn2, sil1, atxn1b, pik3r5, tmem240b, atxn3, bean1, grm1b, camta1b, atn1, elovl5, gfpt2, slc1a7b, zfhx3b, sptb, rab3ab, mt-atp6, slc1a3b, afg3l2,
hsc70, xrcc1, coq8aa, skor2, agtr1a, ppp2r2ab, atm, fat2, slc1a5, itm2ba, grid2, elovl4a, scyl1, tp73, zgc:65894, itpr1a, tubb2, tardbpa, prkcg, eef2l2, th, sptbn1, vldlr, dnajc19, slc1a1,
tubb4ba, pnkp, ca8

Disease: cerebellar ataxia
A hereditary ataxia that is characterized by ataxia originating in the cerebellum.
Identifier: DOID:0050753
Synonyms: adiadochokinesis; cerebellar ataxias; Cerebellar Dysmetria; Cerebellar Hemiataxia; Cerebellar Incoordination; Cerebellar Incoordinations
Parent terms: is a hereditary ataxia; is a Spinocerebellar Ataxias
Child terms with annotated genes: autosomal recessive cerebellar ataxia (85); episodic ataxia type 5 (2); episodic ataxia type 6 (9); hypomyelinating leukodystrophy 8 (1); ITM2B-related cerebral amyloid angiopathy 2 (2); cerebellar ataxia, neuropathy, and vestibular areflexia syndrome (1); mitochondrial myopathy and ataxia (1); cerebellofaciodental syndrome (2); 3-methylglutaconic aciduria type 5 (1); short-rib thoracic dysplasia 9 with or without polydactyly (1); familial hemiplegic migraine 1 (5); Gillespie syndrome (2); Gordon Holmes syndrome (3); autosomal dominant cerebellar ataxia (82)
